Organism: Homo sapiens
Source: miEAA, NPInter mature

microRNAs (90):
hsa-miR-3115 hsa-miR-20a-3p hsa-miR-130b-3p hsa-miR-570-3p hsa-miR-423-3p hsa-miR-202-3p hsa-miR-4307 hsa-miR-133a-3p hsa-miR-4254 hsa-miR-613 hsa-miR-548u hsa-miR-423-5p hsa-miR-188-3p hsa-miR-3151-5p hsa-miR-2115-3p hsa-miR-302f hsa-miR-598-3p hsa-miR-330-3p hsa-miR-425-3p hsa-miR-1226-3p hsa-miR-506-3p hsa-miR-150-3p hsa-miR-208a-3p hsa-miR-495-3p hsa-miR-2116-3p
hsa-miR-3150a-3p hsa-miR-208b-3p hsa-miR-548p hsa-miR-324-3p hsa-miR-4273 hsa-miR-3142 hsa-miR-1976 hsa-miR-3136-5p hsa-miR-193a-3p hsa-miR-1224-3p hsa-miR-92a-1-5p hsa-miR-29b-1-5p hsa-miR-450a-5p hsa-miR-4317 hsa-miR-7-2-3p hsa-miR-345-5p hsa-miR-155-3p hsa-miR-3154 hsa-miR-625-3p hsa-miR-1282 hsa-miR-103a-2-5p hsa-miR-567 hsa-miR-133b hsa-miR-874-3p hsa-miR-939-5p
hsa-miR-196a-3p hsa-miR-22-3p hsa-miR-340-3p hsa-miR-431-3p hsa-miR-147b-3p hsa-miR-125a-3p hsa-miR-135b-3p hsa-miR-137-3p hsa-miR-509-3p hsa-miR-499a-3p hsa-miR-33a-3p hsa-miR-18b-3p hsa-miR-190a-5p hsa-miR-555 hsa-miR-29b-2-5p hsa-miR-370-3p hsa-miR-135a-5p hsa-miR-497-3p hsa-miR-4293 hsa-miR-602 hsa-miR-605-5p hsa-miR-190b-5p hsa-miR-3179 hsa-miR-503-5p hsa-miR-151a-3p
hsa-miR-7-1-3p hsa-miR-523-3p hsa-miR-18a-3p hsa-miR-630 hsa-miR-3163 hsa-miR-1275 hsa-miR-365a-3p hsa-miR-3184-5p hsa-miR-186-3p hsa-miR-4311 hsa-miR-4274 hsa-miR-941 hsa-miR-486-3p hsa-miR-185-3p hsa-miR-31-3p

microRNA set: IP6K2
